# negative regulation of ATPase-coupled calcium transmembrane transporter activity (GO:1901895)

Organism: Homo sapiens
Source: miEAA, GO Annotations indirect mature

microRNAs (3):
- hsa-let-7e-5p
- hsa-miR-106b-5p
- hsa-miR-505-3p
